Kinase: DNAPK (protein kinase, DNA-activated, catalytic subunit)
Species: Homo sapiens
Database: KEA3, NetworKIN library
Content: substrates predicted by NetworKIN

Predicted substrates (180):
AICDA AKAP8L AKT1 AKT2 APLF AR ATM ATR ATRIP ATRX BARD1 BCR BLM BRCA1 BRCA2 BUB1 CABIN1 CASP2 CASP3 CCNC CD4 CDC25B CDC25C CDC5L CDC7
CENPT CENPU CHD1L CHEK1 CHMP3 CHUK CLK3 CLSPN CREBBP CSNK2A1 CTNNB1 DBF4 DCLRE1A DCLRE1C DPY30 DSN1 E2F1 E4F1 EIF2S2 ELL EPAS1 ESR1 FANCD2 FANCM FASN
GTF2I H2AX HDLBP HMGA2 HMGB2 HNRNPA1 HOXB7 HSF1 HSP90AA1 HSPA4 IKBKB ILF2 IVNS1ABP JUN KMT2C LATS2 LEF1 LIG1 LIG3 LIG4 LIPE LYN LYST MAP3K5 MAPK8
MAPK9 MBD4 MCM10 MCM2 MCM4 MCM5 MCM6 MCM7 MDM4 MED1 MED14 MED17 MED23 MED7 MEF2C MEN1 MGMT MLXIPL MRE11 MSH2 MSH6 MTOR MYC NAA15 NBN
NCOA2 NCOA6 NFE2L2 NFKBIE NSL1 ORC1 ORC2 PARP1 PDX1 PGR PHLDB1 PI3 POLD3 PPARA PRKAR1B PRKCD PRKDC PSME4 PTS RAD17 RAD50 RAD51 RAD51C RAD52 RAD9A
RAG2 RARA RBBP5 RBBP8 RECQL5 RELA RPA1 RPA2 SGO1 SIRT1 SIRT6 SMAD1 SMAD2 SMAD4 SMARCAL1 SMC1A SMG1 SOX2 SP1 SRC SRF SSRP1 SUB1 TBL1XR1 TCF3
TERF2 TERT TGS1 TICAM2 TIMELESS TOP1 TOP2A TOPBP1 TP53 TP53BP1 TRIM28 UBASH3B USF1 VCP WAS WDR48 WRN WRNIP1 XPA XPC XPR1 XRCC1 XRCC2 XRCC3 XRCC4
XRCC5 XRCC6 YWHAQ ZFHX3 ZIC2
